Organism: Mus musculus
Source: DIANA-TarBase v9

Targets supported by HITS-CLIP (3):
Agfg1 E2f3 Pim1

microRNA: mmu-miR-6416-5p
